Organism: Homo sapiens
Source: Gene Ontology annotations
Aspect: cellular component
Evidence codes: IBA biological aspect of ancestor; IDA direct assay; IPI physical interaction

Genes annotated directly (5):
- CENPA (centromere protein A): part of, IDA PMID:18195732; IPI PMID:21743476; IBA
- H2AC4 (H2A clustered histone 4): part of, IPI PMID:21743476
- H2BC11 (H2B clustered histone 11): part of, IPI PMID:21743476
- H3-7 (H3.7 histone (putative)): part of, IBA
- H4C1 (H4 clustered histone 1): part of, IPI PMID:21743476

GO term: CENP-A containing nucleosome
A form of nucleosome located only at the centromere, in which the histone H3 is replaced by the variant form CENP-A (sometimes known as CenH3).
Identifier: GO:0043505
Synonyms: CenH3 containing nucleosome; CENP-S-T-W-X; CNP-T-W-S-X complex
Parent terms: is a nucleosome; part of CENP-A containing chromatin
